Organism: Mus musculus
Source: miEAA, miRPathDB GO Molecular function mature

microRNAs (1):
mmu-miR-1960

microRNA set: transferase activity transferring hexosyl groups
